doxorubicin metabolic process
Homo sapiens, Harmonizome dataset GO Biological Process Annotations 2015

The chemical reactions and pathways involving doxorubicin, an anthracycline antibiotic, used in cancer chemotherapy. (Gene Ontology, GO_0044598)

Link: http://amigo.geneontology.org/amigo/term/GO:0044598
Set type: biological process

Genes (8):
AKR1B1, AKR1B10, AKR1C1, AKR1C2, AKR1C3, AKR1C4, AKR7A2, CBR4
